Organism: Xenopus tropicalis
Source: Alliance of Genome Resources disease annotations
Evidence codes: IEA electronic annotation

Associated genes (4):
- nqo1 (NAD(P)H dehydrogenase, quinone 1): implicated via orthology, IEA based on NQO2 (Hsa)
- il1b (interleukin 1 beta): implicated via orthology, IEA based on IL1B (Hsa)
- mhc2-dab (major histocompatibility complex, class II, DA beta): implicated via orthology, IEA based on HLA-DQB1 (Hsa)
- LOC105946938 (interleukin-1 beta-like): implicated via orthology, IEA based on IL1B (Hsa)

Further genes annotated to more specific terms (65):
c5ar1, gstt1, stat3.2, LOC100494132, fcgr1, srp54, LOC116406860, ace, tnf, LOC100487846, csf3, prtn3, LOC100487054, sod2, srp68, cyp3a4, dbf4, mdm2, cxcr4, ptafr, was, c5, LOC101730710, LOC100494460, abcc2,
cyp3a4.2, gata1, tp53, MGC69353, mki67, ercc1, ap3b1, dbf4b, tert, wdr1, clpb, cxcr2, cyp3a5, stat3, ugt1a1, dpyd, slco1b3, fcrlb, g6pc3, stat2, pold1, usb1, ercc6, fcrla, csf3r,
mbl2, nudt15, hax1, LOC116406461, vps45, XB5960289, LOC100490385, itpa, LOC116406858, copz1, gfi1, sec61a1, ercc2, jagn1, hyou1

Disease: agranulocytosis
A leukopenia that is characterized by a severe lack of of granulocytes with a drop in granulocyte concentration below 200 cells/mm³ of blood.
Identifier: DOID:12987
Synonyms: agranulocytoses; granulocytopenia; granulocytopenic disorder; granulopenia
Parent terms: is a leukopenia
Child terms with annotated genes: immunodeficiency 59 (1); neutropenia (65)
